Set: PMC7969115 F3
Species: Homo sapiens
Database: Enrichr library PFOCR Pathways 2023
Study: PMC7969115
Set type: genes read from a pathway figure of a published paper
Resource: https://pfocr.wikipathways.org/

Genes (12):
MMP13, APC, MMP9, MAPK3, IL6, LRP5, VCAM1, LRP6, ATF2, MAK, ICAM1, TLR4
